Organism: Bos taurus
Source: Gene Ontology annotations
Aspect: biological process
Evidence codes: IEA electronic annotation

Genes annotated directly (3):
- PDE12 (phosphodiesterase 12): involved in, IEA
- SUPV3L1 (Suv3 like RNA helicase): involved in, IEA
- PNPT1 (polyribonucleotide nucleotidyltransferase 1): involved in, IEA

GO term: mitochondrial mRNA catabolic process
The chemical reactions and pathways resulting in the breakdown of mRNA transcribed from the mitochondrial genome and occurring in the mitochondrion.
Identifier: GO:0000958
Parent terms: is a mitochondrial RNA catabolic process; is a mRNA catabolic process
Child terms with annotated genes: mitochondrial mRNA surveillance (1)
